Gene list: Autosomal thrombocytopenia with normal platelets ORPHA:168629
Species: Homo sapiens
Database: Enrichr library Orphanet Augmented 2021
Set type: genes associated with a disease
Resource: http://www.orphadata.org/

Genes (104):
- ZC3H15 (zinc finger CCCH-type containing 15)
- HNRNPR (heterogeneous nuclear ribonucleoprotein R)
- PRPF40A (pre-mRNA processing factor 40A)
- LARP4 (La ribonucleoprotein 4)
- NAA25 (N-alpha-acetyltransferase 25, NatB auxiliary subunit)
- TCERG1 (transcription elongation regulator 1)
- YME1L1 (YME1 like 1 ATPase)
- ZFR (zinc finger RNA binding protein)
- MTREX (Mtr4 exosome RNA helicase)
- LRRC40 (leucine rich repeat containing 40)
- NOL11 (nucleolar protein 11)
- WDR75 (WD repeat domain 75)
- NOC3L (NOC3 like DNA replication regulator)
- ZNF92 (zinc finger protein 92)
- C2orf69 (chromosome 2 open reading frame 69)
- UTP15 (UTP15 small subunit processome component)
- SUZ12 (SUZ12 polycomb repressive complex 2 subunit)
- MAK16 (MAK16 homolog)
- SUV39H2 (SUV39H2 histone lysine methyltransferase)
- OTUD6B (OTU deubiquitinase 6B)
- FANCM (FA complementation group M)
- NAA35 (N-alpha-acetyltransferase 35, NatC auxiliary subunit)
- HAUS6 (HAUS augmin like complex subunit 6)
- RRP15 (ribosomal RNA processing 15 homolog)
- OPA1 (OPA1 mitochondrial dynamin like GTPase)
- CDC5L (cell division cycle 5 like)
- THOC2 (THO complex subunit 2)
- FAM133B (family with sequence similarity 133 member B)
- ZNF644 (zinc finger protein 644)
- FIGNL1 (fidgetin like 1)
- OBI1 (ORC ubiquitin ligase 1)
- WRN (WRN RecQ like helicase)
- DDX18 (DEAD-box helicase 18)
- CHORDC1 (cysteine and histidine rich domain containing 1)
- SASS6 (SAS-6 centriolar assembly protein)
- RIOK2 (RIO kinase 2)
- DBF4 (DBF4-CDC7 kinase regulatory subunit)
- POLR1F (RNA polymerase I subunit F)
- KRR1 (KRR1 small subunit processome component)
- NAE1 (NEDD8 activating enzyme E1 subunit 1)
- CEP83 (centrosomal protein 83)
- SRSF10 (serine and arginine rich splicing factor 10)
- CYCS (cytochrome c, somatic)
- SRP72 (signal recognition particle 72)
- CKAP2 (cytoskeleton associated protein 2)
- IKZF5 (IKAROS family zinc finger 5)
- TIPIN (TIMELESS interacting protein)
- WDR43 (WD repeat domain 43)
- DNAJC2 (DnaJ heat shock protein family (Hsp40) member C2)
- MATR3 (matrin 3)
- CEP57L1 (centrosomal protein 57 like 1)
- UCHL5 (ubiquitin C-terminal hydrolase L5)
- ESF1 (ESF1 nucleolar pre-rRNA processing protein)
- USP37 (ubiquitin specific peptidase 37)
- MASTL (microtubule associated serine/threonine kinase like)
- G2E3 (G2/M-phase specific E3 ubiquitin protein ligase)
- TFAM (transcription factor A, mitochondrial)
- NUP35 (nucleoporin 35)
- ANKRD26 (ankyrin repeat domain 26)
- SMC2 (structural maintenance of chromosomes 2)
- RPAP3 (RNA polymerase II associated protein 3)
- ANP32E (acidic nuclear phosphoprotein 32 family member E)
- CIP2A (cellular inhibitor of PP2A)
- NUP54 (nucleoporin 54)
- GLMN (glomulin)
- ATAD5 (ATPase family AAA domain containing 5)
- NAA15 (N-alpha-acetyltransferase 15, NatA auxiliary subunit)
- BCLAF1 (BCL2 associated transcription factor 1)
- SRFBP1 (serum response factor binding protein 1)
- MTBP (MDM2 binding protein)
- DNM1L (dynamin 1L)
- HAT1 (histone acetyltransferase 1)
- CCDC138 (coiled-coil domain containing 138)
- HSPA14 (heat shock protein family A (Hsp70) member 14)
- CEBPZ (CCAAT enhancer binding protein zeta)
- HBS1L (HBS1 like translational GTPase)
- TAF2 (TATA-box binding protein associated factor 2)
- RLIG1 (RNA 5'-phosphate and 3'-OH ligase 1)
- U2SURP (U2 snRNP associated SURP domain containing)
- VRK1 (VRK serine/threonine kinase 1)
- NOP58 (NOP58 ribonucleoprotein)
- NCBP1 (nuclear cap binding protein subunit 1)
- KIF20B (kinesin family member 20B)
- DIS3 (DIS3 exosome endoribonuclease and 3'-5' exoribonuclease)
- CTDSPL2 (CTD small phosphatase like 2)
- DEK (DEK proto-oncogene)
- ABCE1 (ATP binding cassette subfamily E member 1)
- NUP107 (nucleoporin 107)
- USP1 (ubiquitin specific peptidase 1)
- PRMT3 (protein arginine methyltransferase 3)
- PPIL4 (peptidylprolyl isomerase like 4)
- WDR36 (WD repeat domain 36)
- COPS2 (COP9 signalosome subunit 2)
- CCDC59 (coiled-coil domain containing 59)
- SMC3 (structural maintenance of chromosomes 3)
- DDX21 (DExD-box helicase 21)
- CCAR1 (cell division cycle and apoptosis regulator 1)
- ANAPC10 (anaphase promoting complex subunit 10)
- PSMD12 (proteasome 26S subunit, non-ATPase 12)
- BRIX1 (biogenesis of ribosomes BRX1)
- ZNF280C (zinc finger protein 280C)
- KIAA1586 (KIAA1586)
- ZGRF1 (zinc finger GRF-type containing 1)
- PPAT (phosphoribosyl pyrophosphate amidotransferase)
